# negative regulation of cholesterol metabolic process

Organism: Mus musculus
Source: Gene Ontology annotations
Aspect: biological process
Evidence codes: IDA direct assay

Any process that decreases the rate, frequency, or extent of cholesterol metabolism, the chemical reactions and pathways involving cholesterol, cholest-5-en-3 beta-ol, the principal sterol of vertebrates and the precursor of many steroids, including bile acids and steroid hormones.

Genes annotated directly (1):
- Ch25h (cholesterol 25-hydroxylase): involved in, IDA PMID:29033131

Further genes annotated to more specific terms (7):
Apoe, Chlsn, Erlin1, Erlin2, Idi2, Insig1, Marchf6

Identifier: GO:0090206
Parent terms: is a negative regulation of steroid metabolic process; is a negative regulation of small molecule metabolic process; is a regulation of cholesterol metabolic process
Regulates: negatively regulates cholesterol metabolic process
Child terms with annotated genes: negative regulation of cholesterol biosynthetic process (7)
